Organism: Homo sapiens
Source: Rat Genome Database disease ontology annotations (part 1 of 2)
Evidence codes: EXP inferred from experiment; HEP high-throughput expression pattern; IAGP association of genotype and phenotype; IDA direct assay; IEA electronic annotation; IEP expression pattern; IGI genetic interaction; IMP mutant phenotype; ISO sequence orthology; ISS sequence or structural similarity

Genes annotated directly (607):
- ABCA4: IAGP from ClinVar PMID:10413692
- ABCB1: IEP PMID:19484671
- ABCB4: IAGP from ClinVar PMID:17726488
- ABCC1: ISO PMID:18931056
- ABL1: IAGP from ClinVar PMID:20841568
- ABO: IAGP PMID:16008680 | severity, IGI PMID:33328473
- ACE: susceptibility, IAGP PMID:19383228; IAGP PMID:19484664
- ACKR1: IAGP PMID:18827265; IAGP PMID:28471517
- ACSL3: IDA PMID:19221603
- ACTG1: IAGP from ClinVar PMID:25741868
- ACTL6A (actin like 6A): IAGP from ClinVar PMID:25741868
- ADA: susceptibility, IAGP PMID:16754522
- ADAM33: IAGP PMID:19940503; IEA from GAD PMID:15118671; ISO PMID:19635592 | disease progression, IEP PMID:17339047 | susceptibility, IAGP PMID:17961406; IAGP PMID:18778489
- ADAM8: ISO PMID:19373511; ISO PMID:20194813 | severity, IEP PMID:17339047
- ADAMTS2: IAGP from ClinVar PMID:28492532
- ADCY2: EXP from CTD PMID:21912604
- ADCY9: IAGP PMID:28076799 | severity, IAGP PMID:37579959 | treatment, IAGP PMID:21545619; IGI PMID:21545619
- ADCYAP1R1: EXP from CTD PMID:21059121
- ADGRG1: IAGP from ClinVar PMID:18414213
- ADGRV1: IAGP from ClinVar PMID:24033266
- ADH5: IAGP PMID:19514054; IEP PMID:19395503; ISO PMID:15919956 | susceptibility, IAGP PMID:17543375
- ADIPOQ: ISO PMID:19168697
- ADORA1: IAGP PMID:19019667; IEP PMID:17959644; ISO PMID:20400685
- ADORA2A: IAGP PMID:19019667; ISO PMID:16339780; ISO PMID:17293374; 1 more
- ADRA1B: IAGP PMID:19910028
- ADRB2: IAGP PMID:18569231; IAGP PMID:18785519; IAGP PMID:19029431; 6 more | susceptibility, IAGP PMID:19638684 | treatment, IGI PMID:21545619
- AEBP1: IAGP from ClinVar PMID:28492532
- AGER: EXP from CTD PMID:33075463; IEP PMID:21920897 | onset, ISO PMID:23304218 | treatment, ISO PMID:23304218
- AGRN: IAGP from ClinVar PMID:28492532
- AGTR1: ISO PMID:17877756; ISO PMID:19080339
- AGTR2: ISO PMID:19080339
- AIP: IAGP from ClinVar PMID:28492532
- AIRE: IAGP from ClinVar PMID:18682433
- ALDH18A1: IAGP from ClinVar PMID:28492532
- ALDH2: EXP from CTD PMID:11506308; IEA from GAD PMID:15118671
- ALMS1: IAGP from ClinVar PMID:28492532
- ALOX15: ISO PMID:18692885; ISO PMID:19628725
- ALOX5: EXP from CTD; IAGP PMID:18204779; IEP PMID:12765316; 5 more | severity, IAGP PMID:16364163 | susceptibility, IAGP from OMIM | treatment, IAGP PMID:10369259
- ALOX5AP: IAGP PMID:10527888; IEP PMID:9642160; ISO PMID:11035107; 1 more | susceptibility, IAGP PMID:18547289; IAGP PMID:20067482
- AMBP: IEP PMID:14621078
- ANG: severity, IEP PMID:16478840
- ANK2: IAGP from ClinVar; IAGP from ClinVar PMID:25650408
- ANKZF1: IAGP from ClinVar PMID:28492532
- ANXA1: ISO PMID:22092555
- AREG: EXP from CTD PMID:15696081
- ARG1: EXP from CTD PMID:19281908; IAGP PMID:20124949; IEP PMID:12813022; 1 more
- ARG2 (arginase 2): EXP from CTD PMID:19281908; ISO PMID:12813022 | severity, IAGP PMID:20124949 | susceptibility, IAGP PMID:16387594
- ASH1L: IAGP from ClinVar; IAGP from ClinVar PMID:25741868
- ASRGL1: IAGP from ClinVar PMID:28492532
- ATP1A3: IAGP from ClinVar PMID:25624492
- ATP2A1: IAGP from ClinVar PMID:28492532
- ATP7B: IAGP from ClinVar PMID:10453196; IAGP from ClinVar PMID:18373411
- ATP8A2: IAGP from ClinVar PMID:28492532
- AXIN2: IAGP from ClinVar PMID:25741868
- B4GALT7: IAGP from ClinVar PMID:28492532
- BAP1 (BRCA1 associated deubiquitinase 1): IAGP from ClinVar PMID:25741868
- BCKDK: IAGP from ClinVar PMID:25741868
- BCL2: EXP from CTD PMID:18357729
- BDKRB2 (bradykinin receptor B2): IEP PMID:19038786; IMP PMID:8856156; ISO PMID:14727005 | onset, IAGP PMID:11517947
- BDNF: IAGP PMID:17584309; IDA PMID:11737043; IEP PMID:12752594 | severity, IAGP PMID:19895626; IEP PMID:20874832 | susceptibility, IAGP PMID:21723144
- BGLAP: EXP from CTD PMID:8429434
- BICD2: IAGP from ClinVar PMID:28492532
- BLM: IAGP from ClinVar PMID:25741868
- BMPR1B: IEP PMID:18292470
- BMPR2 (bone morphogenetic protein receptor type 2): IEP PMID:18292470
- BRAF: IAGP from ClinVar PMID:16474404; IAGP from ClinVar PMID:20774
- BRCA1: IAGP from ClinVar PMID:28492532
- BRCA2: IAGP from ClinVar PMID:25741868
- C3: IAGP PMID:15278436; IAGP PMID:16355111; IAGP PMID:18566738; 4 more | severity, IEP PMID:20589464
- C3AR1: ISO PMID:17544263; ISO PMID:20045013; ISO PMID:20802484 | severity, IAGP PMID:15278436; IEP PMID:15940127
- C5: IAGP PMID:15278436; ISO PMID:10973279; ISO PMID:11591795; 1 more | severity, IEP PMID:20143644
- C5AR1 (complement C5a receptor 1): ISO PMID:16511606; ISO PMID:17544263; ISO PMID:20802484 | severity, IEP PMID:15940127
- CA10: severity, IAGP PMID:24407380
- CACNA1S: IAGP from ClinVar PMID:25741868
- CARD11: IAGP from ClinVar PMID:28492532 | susceptibility, ISO PMID:16751370
- CARM1: ISO PMID:20423833
- CASP1: IEP PMID:12396474
- CAT: EXP from CTD PMID:18048809; IAGP PMID:18048809; IAGP PMID:19373626; 1 more | severity, IEP PMID:19475625
- CCL1: IEP PMID:20455898
- CCL11: EXP from CTD; IAGP from OMIM; IEP PMID:16304252; 4 more | severity, IEP PMID:20704746 | susceptibility, IAGP PMID:17845580 | treatment, ISO PMID:22932891
- CCL17: IEP PMID:20237293; ISO PMID:11160256; ISO PMID:15947487; 2 more
- CCL19: IEP PMID:16959919
- CCL2: EXP from CTD PMID:19373627; IAGP PMID:23454776; IEP PMID:20205697; 2 more | severity, IEP PMID:19373627 | treatment, ISO PMID:25441643
- CCL20: IEP PMID:18422729; IEP PMID:22469443
- CCL22: IEP PMID:18684970; ISO PMID:10384142; ISO PMID:15993846; 1 more
- CCL24 (C-C motif chemokine ligand 24): IAGP PMID:12761043; IAGP PMID:18712274; IEP PMID:12952266; 3 more | susceptibility, IAGP PMID:15207712
- CCL26 (C-C motif chemokine ligand 26): IAGP PMID:15207712; IAGP PMID:18712274; IEP PMID:16304252 | treatment, ISO PMID:25399816; ISO PMID:25530546
- CCL27: IEP PMID:19541356
- CCL28: ISO PMID:16290206
- CCL4: IEP PMID:18774390
- CCL5: EXP from CTD PMID:8534483; IEP PMID:27145233; ISO PMID:18208670; 1 more | susceptibility, IAGP PMID:20430255
- CCL7: IEP PMID:21388664; ISO PMID:19965981
- CCR1: ISO PMID:15654816 | severity, ISO PMID:15593301
- CCR2: IAGP PMID:23454776; ISO PMID:19917684 | susceptibility, IAGP PMID:17298432
- CCR3: IAGP PMID:20220260; IEP PMID:19017998; ISO PMID:16978084; 4 more
- CCR4: ISO PMID:15993846
- CCR5: IAGP PMID:20220260; IEP PMID:15256090; ISO PMID:16474097; 1 more
- CCR6: ISO PMID:19917684
- CCR7: ISO PMID:19917684
- CCR8 (C-C motif chemokine receptor 8): ISO PMID:15993846
- CD14: EXP from CTD PMID:17607003; IAGP PMID:19096003; IEP PMID:16387800 | severity, IAGP PMID:15940135; IAGP PMID:16387800 | susceptibility, IAGP PMID:18312481
- CD1D: susceptibility, ISO PMID:20304473
- CD209: IEP PMID:21471959
- CD274: treatment, ISO PMID:26378990
- CD28: IEP PMID:21356099
- CD40: IAGP PMID:19159017; IEP PMID:19220210; ISO PMID:20941750 | treatment, ISO PMID:20205594
- CD40LG: severity, ISO PMID:9502776
- CD80: ISO PMID:21051864; ISO PMID:21352203; ISO PMID:21440530
- CD86: IAGP PMID:17513529; IEP PMID:9449507; ISO PMID:20668438; 2 more | treatment, ISO PMID:25344652
- CDH1: IAGP PMID:21540309
- CDHR3: EXP from CTD PMID:24241537; IAGP PMID:39915850 | onset, IAGP PMID:28318885 | severity, IAGP PMID:24241537 | susceptibility, IAGP PMID:33213402 | treatment, IAGP PMID:31610042
- CDK13: IAGP from ClinVar PMID:25741868
- CFTR: IAGP from ClinVar PMID:10639207; IAGP from ClinVar PMID:11280952 | susceptibility, IAGP PMID:20298391
- CHAT: ISO PMID:17328924
- CHD8: IAGP from ClinVar PMID:25741868; IAGP from ClinVar PMID:28492532
- CHEK2: IAGP from ClinVar PMID:10617473
- CHI3L1: IAGP from ClinVar; IAGP PMID:19568425; IEP PMID:18003958; 1 more | susceptibility, IAGP from OMIM
- CHIA: IAGP PMID:16179638; IEP PMID:15192232; ISO PMID:14734765; 1 more
- CHIT1: IDA PMID:26372680 | treatment, ISO PMID:36934237; ISO PMID:37890698
- CHML: IAGP PMID:18343558
- CHRM1 (cholinergic receptor muscarinic 1): IAGP PMID:16931638
- CHRM2: IAGP PMID:19308904
- CHRM3: ISO PMID:18348887 | severity, IEP PMID:20394512
- CHRNA2: susceptibility, IAGP PMID:19426955
- CHRNB2: IAGP from ClinVar PMID:26467025
- CHUK: ISO PMID:21496385
- CLCA1: IDA PMID:17898169; ISO PMID:11296262 | susceptibility, IAGP PMID:15318163
- CLCN4: IAGP from ClinVar PMID:28492532
- CLDN18: EXP from CTD PMID:27215490
- CLEC16A: IEP PMID:34103634
- CLN8: IAGP from ClinVar PMID:28492532
- CMA1: severity, IEP PMID:20813890 | susceptibility, IAGP PMID:15924217
- CMTR1: exacerbates, IEP PMID:26734457
- CNKSR2: IAGP from ClinVar PMID:25741868
- COL12A1: IAGP from ClinVar PMID:25741868; IAGP from ClinVar PMID:28492532
- COL1A1: IAGP from ClinVar PMID:11113887; IAGP from ClinVar PMID:16786509
- COL1A2: IAGP from ClinVar PMID:11288717; IAGP from ClinVar PMID:12362985; IAGP from ClinVar PMID:21520333; 2 more
- COL2A1 (collagen type II alpha 1 chain): IAGP from ClinVar PMID:20179744
- COL3A1 (collagen type III alpha 1 chain): IAGP from ClinVar PMID:25741868
- COL4A1: IAGP from ClinVar PMID:17078022
- COL5A1: IAGP from ClinVar PMID:19344236; IAGP from ClinVar PMID:25741868; IAGP from ClinVar PMID:28492532
- COL6A1: IAGP from ClinVar PMID:20302629
- COL6A2 (collagen type VI alpha 2 chain): IAGP from ClinVar PMID:17886299
- COL6A3: IAGP from ClinVar PMID:28492532
- COL6A5: susceptibility, IAGP PMID:24260339
- COL9A1: IAGP from ClinVar PMID:28492532
- CORO1A: IAGP from ClinVar PMID:28492532
- CRHR1: IAGP PMID:16113459; IAGP PMID:19663668
- CRHR2: IAGP PMID:18408560
- CRLF2: IEP PMID:26999524; ISO PMID:28972901 | ameliorates, ISO PMID:18757241
- CRP: IEP PMID:21140796
- CSF2: ISO PMID:20405019; ISO PMID:9717963 | severity, IEP PMID:19213775
- CSF2RB: ISO PMID:17145927
- CSF3: IDA PMID:21396376; ISO PMID:20405019
- CSGALNACT1: IAGP from ClinVar PMID:28492532
- CTLA4: EXP from CTD PMID:28807506; IAGP PMID:15316504; IAGP PMID:17469155; 6 more | severity, IAGP PMID:12114354; IEP PMID:15871446 | treatment, ISO PMID:11726402
- CTNNA1: IAGP from ClinVar PMID:28492532
- CTNNA3: EXP from CTD PMID:19187332 | treatment, IAGP PMID:24407380
- CTSC (cathepsin C): IAGP from ClinVar PMID:28492532
- CTSS: IAGP PMID:25785111; IEP PMID:11678341; IEP PMID:39719614 | susceptibility, IAGP PMID:27249607 | treatment, IEP PMID:39719614; ISO PMID:37451150
- CTTN: severity, IAGP PMID:18521921
- CUBN: IAGP from ClinVar PMID:25741868
- CUL4B: IAGP from ClinVar PMID:10978355
- CX3CL1: IEP PMID:14657873
- CX3CR1: IAGP PMID:17082760; ISO PMID:21037587
- CXCL1: severity, IEP PMID:20371397
- CXCL10: IEP PMID:16602032; IEP PMID:17302903; ISO PMID:11994485
- CXCL14: EXP from CTD PMID:21150878; IAGP PMID:21150878
- CXCL2: ISO PMID:20045013
- CXCL5: IEP PMID:17234659; ISO PMID:9620668
- CXCL6: ISO PMID:9620668
- CXCL9: ISO PMID:15210824
- CXCR3: IEP PMID:17641057; ISO PMID:18094012 | severity, IEP PMID:16548899 | susceptibility, IAGP PMID:16043121
- CYBA: susceptibility, IAGP PMID:18716406; IAGP PMID:19459419
- CYP1A1: ISO PMID:12415424
- CYP24A1 (cytochrome P450 family 24 subfamily A member 1): IEP PMID:27026514
- CYP27B1: IEP PMID:27026514 | severity, IAGP PMID:29502202 | susceptibility, IAGP PMID:36839181
- CYP2D6: IAGP PMID:19575027
- CYP2E1: EXP from CTD PMID:28807506; IEP PMID:20514434; ISO PMID:17081494
- CYP2R1: IEP PMID:27026514 | susceptibility, IAGP PMID:29502202
- CYSLTR1: IAGP PMID:16630147; IAGP PMID:17153879; IGI PMID:19080797; 4 more | severity, IEP PMID:16123393 | sexual dimorphism, IAGP PMID:19080797
- CYSLTR2 (cysteinyl leukotriene receptor 2): IAGP PMID:15454733; IAGP PMID:15475736
- DARS2: IAGP from ClinVar PMID:17384640; IAGP from ClinVar PMID:25741868
- DCN: ISO PMID:16387756
- DEF6: IAGP from ClinVar PMID:28492532
- DEFB1: IAGP PMID:16435024 | susceptibility, IAGP PMID:15696078
- DENND1B: severity, IAGP PMID:28668455
- DENND5B: IAGP from ClinVar PMID:25741868
- DES: IAGP from ClinVar PMID:28492532
- DMD: IAGP from ClinVar PMID:16770791; IAGP from ClinVar PMID:28492532
- DNAH11: IAGP from ClinVar PMID:25741868
- DNAH5: EXP from CTD PMID:21912604
- DNAJB6 (DnaJ heat shock protein family (Hsp40) member B6): IAGP from ClinVar PMID:28492532
- DNMT1: EXP from CTD PMID:23423710; ISO PMID:23196709
- DOCK8: IAGP from ClinVar PMID:14722525; IAGP from ClinVar PMID:24033266; IAGP from ClinVar PMID:25741868; 1 more
- DOK7: IAGP from ClinVar PMID:25741868
- DPP10: IAGP PMID:14566338; IAGP PMID:19910028; IAGP PMID:21103062; 2 more
- DRP2: IAGP from ClinVar PMID:25741868
- DSP: IAGP from ClinVar PMID:25741868
- DUOX2: IAGP from ClinVar PMID:25741868
- DYNC1H1: IAGP from ClinVar PMID:25741868
- EBI3: ISO PMID:21255010
- EDN1: EXP from CTD PMID:16981460; IAGP PMID:11668616; IEP PMID:20588001
- EDNRA: ISO PMID:17448648; ISO PMID:18632188
- EDNRB: IAGP PMID:17470272; ISO PMID:15245576; ISO PMID:18632188
- EGFR: ISO PMID:19954006; ISO PMID:21072743; ISO PMID:21224214 | severity, IEP PMID:12580917
- EGR1: IAGP PMID:18507785; IEP PMID:18774390; ISO PMID:11254538
- EHF: susceptibility, IAGP PMID:25648666
- ELN: IAGP from ClinVar PMID:10942104
- ELP1: IAGP PMID:11281413
- EMSY: IAGP PMID:31812328; IEP PMID:31812328 | susceptibility, IAGP PMID:33213402
- EPHX1: susceptibility, IAGP PMID:17711870
- EPX: IEP PMID:26645423 | disease progression, IEP PMID:20813885 | severity, IEP PMID:12199967
- ERBIN: IAGP from ClinVar PMID:28492532
- ESR2: ISO PMID:18375789
- ETFDH: IAGP from ClinVar PMID:16510302
- F2: IEP PMID:21658190; IEP PMID:21711961
- F2RL1: IDA PMID:19864598
- F7: treatment, ISO PMID:24523826
- FANCD2: IAGP from ClinVar PMID:25741868
- FANCG: IAGP from ClinVar PMID:25741868
- FAS: ISO PMID:16337971
- FASLG: IAGP from ClinVar PMID:28492532
- FBN1 (fibrillin 1): IAGP from ClinVar PMID:25741868
- FBN2: IAGP from ClinVar PMID:25741868
- FCER1A: IEP PMID:21388666 | severity, IEP PMID:20937062
- FCGR2A: IEP PMID:9117017
- FCGR2B: ISO PMID:20179765
- FCGR3A: susceptibility, IAGP PMID:18199088
- FGA: treatment, ISO PMID:24523826
- FKRP: IAGP from ClinVar PMID:28492532
- FLG: susceptibility, IAGP PMID:19538357
- FLNA: IAGP from ClinVar PMID:25741868
- FLVCR1: IAGP from ClinVar PMID:21070897; IAGP from ClinVar PMID:28492532
- FOXP1: IAGP from ClinVar PMID:25741868
- FOXP3: EXP from CTD PMID:27965764 | treatment, ISO PMID:27633092
- FPR1: IAGP from ClinVar PMID:28492532
- FRMD6: IAGP PMID:22432035
- FUT2: severity, IGI PMID:33328473
- FYN: IAGP PMID:17703099
- GAA: IAGP from ClinVar PMID:18414213; IAGP from ClinVar PMID:22081099
- GARS1 (glycyl-tRNA synthetase 1): IAGP from ClinVar PMID:28492532
- GATA2: IAGP from ClinVar PMID:25741868
- GATA3: IEP PMID:9949310 | severity, IEP PMID:27079298 | treatment, ISO PMID:16635408; ISO PMID:18186587
- GBE1: IAGP from ClinVar PMID:25741868
- GC: IAGP PMID:37407930; IEP PMID:21169467; ISO PMID:21169467 | severity, IAGP PMID:24007655; IEP PMID:22460073 | susceptibility, IAGP PMID:21810276; IAGP PMID:24447085; IAGP PMID:24745702; 1 more | treatment, IAGP PMID:24007655; IEP PMID:24969716; ISO PMID:28846076
- GFER: IAGP from ClinVar PMID:25741868
- GINS1: IAGP from ClinVar PMID:28492532
- GJB2: IAGP from ClinVar PMID:10204859; IAGP from ClinVar PMID:10376574; IAGP from ClinVar PMID:10377081
- GLCCI1: severity, IDA PMID:34529984; IEP PMID:27133712 | treatment, IAGP PMID:27133712; IAGP PMID:29384926
- GLI2: IAGP from ClinVar PMID:28492532
- GNAO1: IAGP from ClinVar PMID:25741868
- GNAS (GNAS complex locus): IAGP from ClinVar PMID:11600516; IAGP from ClinVar PMID:11784876
- GPR179: IAGP from ClinVar PMID:22325361
- GSDMB: EXP from CTD PMID:24241537; IAGP PMID:22732088; IAGP PMID:28052796; 2 more | severity, IAGP PMID:32795586
- GSTA1: susceptibility, IAGP PMID:20374258
- GSTM1: EXP from CTD PMID:16870661; IAGP PMID:21051083 | resistance, IAGP PMID:17651144 | susceptibility, IAGP PMID:11075422
- GSTM3: IAGP PMID:11470996; IEP PMID:17550934
- GSTO2: susceptibility, IAGP PMID:20374258
- GSTP1: EXP from CTD PMID:11994713; IAGP PMID:15693909; IAGP PMID:18709160; 2 more | disease progression, IAGP PMID:18057098 | severity, IAGP PMID:10806136; ISO PMID:18787219 | susceptibility, IAGP PMID:20210814
- GSTT1: IAGP PMID:15300848; IAGP PMID:21051083 | susceptibility, IAGP PMID:11075422
- GUCY2D: IAGP from ClinVar PMID:10951519
- H1-4: IAGP from ClinVar PMID:23945933
- HAVCR1: IEP PMID:20628202
- HAVCR2: ISO PMID:17517968
- HBB: IAGP from ClinVar PMID:11830454
- HDAC2: IEP PMID:20538962
- HDC: IAGP PMID:20608921
- HIF1A: treatment, ISO PMID:18160846
- HIVEP2: IAGP from ClinVar | treatment, IAGP PMID:32119686
- HLA-B (major histocompatibility complex, class I, B): susceptibility, IAGP PMID:28380482
- HLA-DPA1: susceptibility, IAGP PMID:21814517
- HLA-DPB1: EXP from CTD PMID:16792590; IAGP PMID:21217921 | susceptibility, IAGP PMID:21814517
- HLA-DQA1: EXP from CTD PMID:10792356; IAGP PMID:10051703; IAGP PMID:11802952; 2 more
- HLA-DQA2: susceptibility, IAGP PMID:20159242
- HLA-DQB1: EXP from CTD PMID:10792356; IAGP PMID:11802952; IAGP PMID:12890388; 2 more | disease progression, IAGP PMID:20214848 | susceptibility, IAGP PMID:20159242
- HLA-DRA: susceptibility, IAGP PMID:20159242
- HLA-DRB1: EXP from CTD PMID:16792590; IAGP PMID:10051703; IAGP PMID:19439981; 1 more | severity, IAGP PMID:20486920 | susceptibility, IAGP PMID:20159242; IAGP PMID:20214848
- HLA-DRB3: susceptibility, IAGP PMID:22397267
- HLA-G: EXP from CTD; IAGP PMID:15611928 | susceptibility, IAGP from OMIM
- HMGCR: IMP PMID:20084838
- HMOX1: EXP from CTD PMID:18048809; ISO PMID:20596599 | severity, IEP PMID:16196283
- HNMT: EXP from CTD PMID:17651147; IAGP from ClinVar; IAGP from OMIM; 3 more
- HP: IEP PMID:21169467; IEP PMID:21471098
- HPGDS: IEP PMID:27145233
- HRH1: IEP PMID:23448392
- HSD11B2 (hydroxysteroid 11-beta dehydrogenase 2): EXP from CTD PMID:11932298
- HTR2A: EXP from CTD PMID:25322896
- HTR2C: IAGP from ClinVar | severity, IAGP PMID:37238670
- HTR4: susceptibility, IAGP PMID:21382128
- ICAM1: EXP from CTD PMID:17014439; IEP PMID:20205697; ISO PMID:20400685; 1 more
- IFNG: IEP PMID:20817868; IEA from GAD PMID:15118671; ISO PMID:19542437 | resistance, ISO PMID:20953328 | treatment, ISO PMID:12396623
- IFNGR1: IAGP PMID:12851715; ISO PMID:21737883
- IFNL1: exacerbates, IEP PMID:22135341; IEP PMID:25784275
- IFNL3: EXP from CTD PMID:22295096
- IFT172: IAGP from ClinVar PMID:25741868; IAGP from ClinVar PMID:28492532
- IFT74: IAGP from ClinVar PMID:25741868
- IGHMBP2: IAGP from ClinVar PMID:28492532
- IKZF3: EXP from CTD PMID:25256354
- IL10: EXP from CTD PMID:29317916; IEP PMID:20121766; ISO PMID:20230687; 3 more | susceptibility, IAGP PMID:12938145 | treatment, ISO PMID:21998459
- IL12A: ISO PMID:17056578; ISO PMID:17548618
- IL12B: severity, IAGP PMID:12241719; IAGP PMID:15322986 | susceptibility, IAGP PMID:16210052
- IL12RB1: IEP PMID:15108702
- IL12RB2: IAGP from ClinVar PMID:25741868
- IL13: EXP from CTD PMID:22867017; IAGP from ClinVar; IAGP PMID:17006604; 11 more | severity, IAGP PMID:20198887; IEP PMID:11758895; IEP PMID:18328894; 1 more | susceptibility, IAGP from OMIM; IAGP PMID:11588017; IAGP PMID:15315330; 3 more
- IL13RA1: IAGP PMID:17006604; ISO PMID:11714828; ISO PMID:18480254; 1 more
- IL13RA2: IEP PMID:21462799; ISO PMID:17885690; ISO PMID:20383033
- IL15 (interleukin 15): IAGP PMID:15131572; IAGP PMID:16629787; ISO PMID:11160248; 1 more
- IL16: IAGP PMID:16387589; IEP PMID:16734115; ISO PMID:10585533 | severity, IEP PMID:12872394
- IL17A: IAGP PMID:22312940; IAGP PMID:30036556; IEP PMID:15730730; 7 more | onset, IEP PMID:30304965 | severity, IEP PMID:27931975 | susceptibility, IAGP PMID:20437253
- IL17F: IAGP PMID:21196754; IAGP PMID:30036556; IAGP PMID:35325374; 6 more | onset, IEP PMID:30304965 | severity, IEP PMID:24960440 | sexual dimorphism, IAGP PMID:22812194; IAGP PMID:30036556 | treatment, ISO PMID:30655284
- IL17RB: ISO PMID:25273095
- IL18: IMP PMID:20497957; ISO PMID:18826499; ISO PMID:20497957 | disease progression, IEP PMID:11174201 | severity, IAGP PMID:17767553; IAGP PMID:19745201 | susceptibility, IAGP PMID:16433859; IAGP PMID:18200581
- IL18R1: IAGP PMID:18382474; IAGP PMID:18774397; IAGP PMID:19910030; 2 more
- IL19: IEP PMID:15557163
- IL1A: IAGP PMID:18763028
- IL1B: EXP from CTD PMID:9176529; HEP PMID:29857009; IEP PMID:19842845; 2 more | susceptibility, IAGP PMID:18926055
- IL1RN: EXP from CTD PMID:9176529; IAGP PMID:18763028; IEP PMID:11027520; 1 more | severity, IEP PMID:10843772 | susceptibility, IAGP PMID:15020290; IAGP PMID:16409203; IAGP PMID:17107994; 1 more
- IL2: IEP PMID:20926789 | susceptibility, IAGP PMID:16333313
- IL21: IAGP PMID:18802358; IEP PMID:27931975
- IL22 (interleukin 22): IEP PMID:21297073; IEP PMID:27931975; ISO PMID:21789181 | severity, IEP PMID:21535180 | treatment, ISO PMID:21998459
- IL23A: IAGP PMID:35325374
- IL23R: ISO PMID:19935773
- IL25: ISO PMID:25273095
- IL27: IEP PMID:20817868; ISO PMID:17878337; ISO PMID:19542437 | susceptibility, IAGP PMID:17318299 | treatment, ISO PMID:26595888
- IL27RA: ISO PMID:16081811
- IL2RA: ISO PMID:20525707; ISO PMID:21377197
- IL2RB: IAGP PMID:20860503; ISO PMID:18641329
- IL3: susceptibility, IAGP PMID:15372320; IAGP PMID:24684517
- IL32: IEP PMID:22336080
- IL33: EXP from CTD PMID:19198610; IEP PMID:24960440 | severity, IEP PMID:25746970 | treatment, ISO PMID:28947081
- IL33R: EXP from CTD PMID:19198610; IAGP PMID:19198610; IAGP PMID:19852851; 8 more | susceptibility, IAGP PMID:21281963
- IL4: EXP from CTD PMID:18357729; IAGP PMID:21103062; IEP PMID:24450480; 5 more | treatment, ISO PMID:24946644
- IL4R: EXP from CTD PMID:25867440; IAGP PMID:15479272; IAGP PMID:22355322; 8 more | disease progression, IAGP PMID:17170387 | severity, IAGP PMID:18425216 | susceptibility, IAGP PMID:11709756; IAGP PMID:12133990; IAGP PMID:12940513; 3 more
- IL5: EXP from CTD PMID:23266719; IAGP PMID:18629290; IDA PMID:15502111; 6 more | disease progression, IEP PMID:9493449 | treatment, ISO PMID:25008888
- IL5RA: IAGP PMID:16217591; IAGP PMID:20592918; IEP PMID:10224351; 3 more

Disease: asthma
A bronchial disease that is characterized by chronic inflammation and narrowing of the airways, which is caused by a combination of environmental and genetic factors. The disease has symptom recurring periods of wheezing (a whistling sound while breathing), has symptom chest tightness, has symptom shortness of breath, has symptom mucus production and has symptom coughing.
Identifier: DOID:2841
Synonyms: AS1; asthmas; bronchial asthma
Parent terms: is a respiratory allergy; is a bronchial disease; is a obstructive lung disease
Child terms with annotated genes: chronic asthma (112); acute asthma (7); Platelet-Activating Factor Acetylhydrolase Deficiency (1); neutrophilic asthma (3); Eosinophilic Asthma (5); Asthma and Nasal Polyps (1); steroid-resistant asthma (1)
